Regulation Of Presynaptic Dense Core Vesicle Exocytosis (GO:0099161) BP
Homo sapiens, Enrichr library SynGO 2024

Set type: genes with a curated synaptic location or function
Resource: https://www.syngoportal.org/

Genes (11):
- EVI5 (ecotropic viral integration site 5)
- EVI5L (ecotropic viral integration site 5 like)
- P2RX7 (purinergic receptor P2X 7)
- PRKCE (protein kinase C epsilon)
- PTPN23 (protein tyrosine phosphatase non-receptor type 23)
- RAB11B (RAB11B, member RAS oncogene family)
- RAB3A (RAB3A, member RAS oncogene family)
- STXBP5 (syntaxin binding protein 5)
- TBC1D2 (TBC1 domain family member 2)
- TBC1D2B (TBC1 domain family member 2B)
- UNC13B (unc-13 homolog B)
